CCL1
Homo sapiens, Harmonizome dataset Guide to Pharmacology Protein Ligands of Receptors

chemokine (C-C motif) ligand 1. This antimicrobial gene is one of several chemokine genes clustered on the q-arm of chromosome 17. Chemokines form a superfamily of secreted proteins involved in immunoregulatory and inflammatory processes. The superfamily is divided into four subfamilies based on the arrangement of the N-terminal cysteine residues of the mature peptide. This chemokine, a member of the CC subfamily, is secreted by activated T cells and displays chemotactic activity for monocytes but not for neutrophils. It binds to the chemokine (C-C motif) receptor 8. [provided by RefSeq, Sep 2014] (NCBI Entrez Gene Database, 6346)

Link: http://www.guidetopharmacology.org/GRAC/LigandDisplayForward?ligandId=6346
Set type: ligand (protein)
Association: receptor-ligand (protein) associations by expert curation
Measurement: association by literature curation

Genes (1):
- CCR8 (C-C motif chemokine receptor 8)
